guanine import across plasma membrane
Schizosaccharomyces pombe, Gene Ontology annotations

The directed movement of guanine from outside of a cell, across the plasma membrane and into the cytosol.

Identifier: GO:0098710
Synonyms: guanine import into cell
Parent terms: is a import across plasma membrane; is a guanine transmembrane transport
Aspect: biological process
Evidence codes: IC inferred by curator

Genes annotated directly (1):
- SPOM_SPBC887.17 (transmembrane transporter): involved in, IC
